Disease: ataxia-oculomotor apraxia 4
Species: Drosophila melanogaster
Database: Alliance of Genome Resources disease annotations
Description: An autosomal recessive cerebellar ataxia that is characterized by onset of dystonia and ataxia in the first decade and that has material basis in homozygous or compound heterozygous mutation in the PNKP gene on chromosome 19q13.
Identifier: DOID:0081383
Synonyms: AOA4; ataxia-oculomotor apraxia type 4; ataxia with oculomotor apraxia type 4
Parent terms: is a autosomal recessive cerebellar ataxia; is a apraxia; is a ataxia telangiectasia; is a Hereditary Eye Diseases
Evidence codes: IEA electronic annotation

Associated genes (1):
- PNKP (Polynucleotide kinase 3'-phosphatase): implicated via orthology, IEA based on PNKP (Hsa) | implicated, CEA (P{KK107539}unspecified) PMID:37476399
